Organism: Mus musculus
Source: MSigDB 2026.2.Mm, Mammalian Phenotype Ontology

Members (135):
Abi3bp, Acvr2a, Akap11, Apoe, App, Arhgef9, Arid1b, Arid4b, Art1, Arv1, Atat1, Atg2b, Atp1a3, Atp7b, Baiap3, Bbs4, Bltp1, Cacna1c, Cacna1e, Camk2a, Cbarp, Ccdc198, Chd6, Chd8, Cmya5,
Cnot3, Cpe, Cplx2, Crhbp, Csmd1, Csmd3, Ctns, Dclk3, Ddc, Dhdds, Disc1, Discn, Dlgap3, Dnajc30, Dpp9, Drd1, Efna5, Efr3b, Ehmt1, Eif4a2, Elfn2, Epc2, Esr2, Fgf23, Fnip1,
Foxg1, Fshr, Gabra2, Gabrb3, Gad2, Gal3st1, Gatad2b, Gbx1, Gnao1, Gnrh1, Gpr156, Gpr26, Grn, Hcn1, Hnrnpd, Hnrnph2, Htr1a, Htt, Kcnh5, Kcnt1, Kif13a, Kif4, Kmo, Krtap9-3, L1cam,
Lrp5, Lrrc17, Lrrc4b, Lrrc7, Lrrtm1, Miga2, Mir592, Mras, Msantd2, Myg1, Nab2, Nacc1, Neurod2, Nlgn2, Nlgn3, Npepps, Ntrk2, Ophn1, Pdlim4, Pdxp, Plau, Ppargc1a, Pqbp1, Prkn, Prss12,
Rab10, Rhobtb2, Rims3, Rnf180, Rsph9, S100a10, Scn1a, Septin14, Sez6l, Shank2, Shank3, Sipa1l1, Slc25a12, Slc6a2, Slc6a3, Slc6a4, Slitrk2, Snap25, Son, Spred1, Src, Srr, Stxbp1, Supt16, Syce1,
Tbx1, Tpgs2, Trappc9, Trim46, Ttbk1, Txndc11, Ucn, Urb1, Wfs1, Wwox

Gene set: MP_INCREASED_THIGMOTAXIS
greater than average preference for staying at the perimeter walls of an open area or in an enclosed versus exposed area; may be used as an indicator of increased anxiety response
Exact source: MP:0002797
